Gene list: PMC3171706__F1
Species: Homo sapiens
Database: Harmonizome dataset PFOCR Pathway Figure Associations 2023
Description: G1/S transition and G1/S checkpoint induction (Pathway Figure Optical Character Recognition, )
Study: PMC3171706
Link: https://pfocr.wikipathways.org/figures/PMC3171706__F1.html
Set type: pathway

Genes (15):
MCM2, CDC6, MCM7, CDK2, MCM4, ATM, CDK4, CDT1, MCM6, CDK6, MDM2, MCM3, MCM5, CDC45, ORC1
